Mondo (mondo)
Drosophila melanogaster, TFLink, small- and large-scale evidence

Targets (35):
- aru (arouser)
- aru-RA
- CG12194 (uncharacterized protein)
- CG1275 (uncharacterized protein)
- CG13016 (uncharacterized protein)
- CG13018 (uncharacterized protein)
- CG13501 (uncharacterized protein)
- CG1888 (uncharacterized protein)
- CG32512 (uncharacterized protein)
- CG34126 (uncharacterized protein)
- CG34126-RB
- CG5757 (uncharacterized protein)
- CG7379 (uncharacterized protein)
- CG8079 (uncharacterized protein)
- CG8892 (uncharacterized protein)
- Chro (Chromator)
- CIA30 (Complex I intermediate-associated protein, 30 kDa)
- eIF2Bbeta (eukaryotic translation initiation factor 2B subunit beta)
- Elp5 (Elongator complex protein 5)
- Ent2 (Equilibrative nucleoside transporter 2)
- Gprk2 (G protein-coupled receptor kinase 2)
- Hsp27 (Heat shock protein 27)
- MFS10 (Major Facilitator Superfamily Transporter 10)
- mRpL23 (mitochondrial ribosomal protein L23)
- mRpL41 (mitochondrial ribosomal protein L41)
- Pal1 (Peptidyl-alpha-hydroxyglycine-alpha-amidating lyase 1)
- Pdrg1 (Pdrg1 prefoldin-like subunit)
- Pi3K21B (Pi3K21B)
- PNPase (Polynucleotide phosphorylase)
- Ssl1 (Suppressor of stem-loop mutation)
- tank (tank)
- Trmt6 (tRNA methyltransferase 6 non-catalytic subunit)
- Trp1 (Translocation protein 1)
- Trp1-RB
- Ugalt (UDP-galactose transporter)
